Saccharolobus islandicus Y.N.15.51: curated Gene Ontology annotations
Source: UniProt-GOA
Evidence codes: ISS sequence or structural similarity

proteasome core complex, alpha-subunit complex (cellular component, GO:0019773)
- psmA (Proteasome subunit alpha): part of, ISS

homocitrate synthase activity (molecular function, GO:0004410)
- YN1551_1618 (Homocitrate synthase): enables, ISS

ribonucleoside triphosphate phosphatase activity (molecular function, GO:0017111)
- YN1551_0048 (Probable inosine/xanthosine triphosphatase): enables, ISS
